Gene list: Trazodone
Species: Homo sapiens
Database: Enrichr library IDG Drug Targets 2022
Set type: protein targets of a drug or compound
Resource: https://drugcentral.org/

Genes (26):
ADRA1A, ADRA1B, ADRA1D, ADRA2A, ADRA2B, ADRA2C, DRD1, DRD2, DRD3, DRD4, HLA-A, HRH1, HRH2, HTR1A, HTR1B, HTR1D, HTR2A, HTR2B, HTR2C, HTR7, KCNH2, PGRMC1, SIGMAR1, SLC6A2, SLC6A3,
SLC6A4
